Organism: Homo sapiens
Source: DISEASES (Jensen lab), knowledge channel; confidence from 1 to 5

Genes annotated directly (1):
- LRP5 (LDL receptor related protein 5): confidence 5, MedlinePlus

Term: ICD10:M81
